# GOMF_UBIQUITIN_PROTEIN_TRANSFERASE_INHIBITOR_ACTIVITY

Organism: Mus musculus
Source: MSigDB 2026.2.Mm, GO molecular function

ubiquitin-protein transferase inhibitor activity

Members (18):
Cd83, Park7, Rps15, Otub1, Fbxo5, Limk1, Rpl11, Fbxo43, Rps20, Htra2, Rpl5, Glmn, Cdkn2a, Cdkn2b, Bag5, Rpl37, Rpl23, Rps7

Exact source: GO:0055105
